Organism: Homo sapiens
Source: DisGeNET, all sources
Class: Finding

Score 0.3 or more (77):
- COL2A1 (collagen type II alpha 1 chain)
- SLC26A2 (solute carrier family 26 member 2)
- IHH (Indian hedgehog signaling molecule)
- MMP13 (matrix metallopeptidase 13)
- NPR2 (natriuretic peptide receptor 2)
- PCNT (pericentrin)
- TRIP11 (thyroid hormone receptor interactor 11)
- ACP5 (acid phosphatase 5, tartrate resistant)
- ACAN (aggrecan)
- NKX3-2 (NK3 homeobox 2)
- BMPR1B (bone morphogenetic protein receptor type 1B)
- RUNX2 (RUNX family transcription factor 2)
- CDKN1C (cyclin dependent kinase inhibitor 1C)
- COL1A1 (collagen type I alpha 1 chain)
- COL9A1 (collagen type IX alpha 1 chain)
- COL9A2 (collagen type IX alpha 2 chain)
- COL9A3 (collagen type IX alpha 3 chain)
- COL10A1 (collagen type X alpha 1 chain)
- COL11A1 (collagen type XI alpha 1 chain)
- COL11A2 (collagen type XI alpha 2 chain)
- COMP (cartilage oligomeric matrix protein)
- CTSK (cathepsin K)
- DHCR24 (24-dehydrocholesterol reductase)
- EVC (EvC ciliary complex subunit 1)
- EXT1 (exostosin glycosyltransferase 1)
- EXT2 (exostosin glycosyltransferase 2)
- FBN1 (fibrillin 1)
- FGFR1 (fibroblast growth factor receptor 1)
- FGFR3 (fibroblast growth factor receptor 3)
- FGFR2 (fibroblast growth factor receptor 2)
- FLNA (filamin A)
- FLNB (filamin B)
- GLI3 (GLI family zinc finger 3)
- HSPG2 (heparan sulfate proteoglycan 2)
- KIF22 (kinesin family member 22)
- LIFR (LIF receptor subunit alpha)
- MATN3 (matrilin 3)
- MMP9 (matrix metallopeptidase 9)
- NEK1 (NIMA related kinase 1)
- ROR2 (ROR family WNT receptor 2)
- DDR2 (discoidin domain receptor tyrosine kinase 2)
- PRKAR1A (protein kinase cAMP-dependent type I regulatory subunit alpha)
- PTH1R (parathyroid hormone 1 receptor)
- PTPN11 (protein tyrosine phosphatase non-receptor type 11)
- SHOX (SHOX homeobox)
- SOX9 (SRY-box transcription factor 9)
- TBCE (tubulin folding cofactor E)
- TRPS1 (transcriptional repressor GATA binding 1)
- WNT5A (Wnt family member 5A)
- GDF5 (growth differentiation factor 5)
- PAPSS2 (3'-phosphoadenosine 5'-phosphosulfate synthase 2)
- EIF2AK3 (eukaryotic translation initiation factor 2 alpha kinase 3)
- CHST3 (carbohydrate sulfotransferase 3)
- IFT140 (intraflagellar transport 140)
- CUL7 (cullin 7)
- GPC6 (glypican 6)
- CILK1 (ciliogenesis associated kinase 1)
- SLC35D1 (solute carrier family 35 member D1)
- SULF1 (sulfatase 1)
- OBSL1 (obscurin like cytoskeletal adaptor 1)
- TCTN3 (tectonic family member 3)
- SMARCAL1 (SNF2 related chromatin remodeling annealing helicase 1)
- DYM (dymeclin)
- IFT122 (intraflagellar transport 122)
- ANKH (ANKH inorganic pyrophosphate transport regulator)
- FAM20C (FAM20C golgi associated secretory pathway kinase)
- WDR35 (WD repeat domain 35)
- IFT80 (intraflagellar transport 80)
- TRPV4 (transient receptor potential cation channel subfamily V member 4)
- DYNC2H1 (dynein cytoplasmic 2 heavy chain 1)
- SLC39A13 (solute carrier family 39 member 13)
- CHST14 (carbohydrate sulfotransferase 14)
- CANT1 (calcium activated nucleotidase 1)
- B3GALT6 (beta-1,3-galactosyltransferase 6)
- EVC2 (EvC ciliary complex subunit 2)
- ANO5 (anoctamin 5)
- SH3PXD2B (SH3 and PX domains 2B)

Score 0.1 to 0.3 (9):
EXTL3 GNAS LBR TRAPPC2 WNT7A POC1A DDRGK1 SLC10A7 RNU4ATAC

Disease: Disproportionate short stature
UMLS: C0878659
